Organism: Mus musculus
Source: CellMarker 2.0
Tissue: Muscle
Condition: normal

Marker genes (9):
- Col5a3 (collagen, type V, alpha 3): experiment (PMID 31232694)
- Ebf3 (early B cell factor 3): experiment (PMID 31232694)
- Col26a1 (collagen, type XXVI, alpha 1): experiment (PMID 31232694)
- Tagln (transgelin): experiment (PMID 31232694)
- Myh11 (myosin, heavy polypeptide 11, smooth muscle): experiment (PMID 31232694)
- Mfap5 (microfibrillar associated protein 5): experiment (PMID 31232694)
- Aldh1a2 (aldehyde dehydrogenase family 1, subfamily A2): experiment (PMID 31232694)
- Tnc (tenascin C): experiment (PMID 31232694)
- Cnn1 (calponin 1): experiment (PMID 31232694)

Cell type: Epithelial cell, Muscle
Cell Ontology: CL:0000066
Papers: Single-cell sequencing of neonatal uterus reveals an Misr2+ endometrial progenitor indispensable for fertility. eLife 2019 (PMID 31232694)
